Disease: Kaposiform Hemangioendothelioma
Species: Homo sapiens
Database: DisGeNET, all sources
UMLS: C1367420
Class: Neoplastic Process

Score 0.3 or more (1):
GNA14

Score below 0.1, mostly text-mined (10):
- MTOR (mechanistic target of rapamycin kinase)
- ANGPT1 (angiopoietin 1)
- ANGPT2 (angiopoietin 2)
- GLI2 (GLI family zinc finger 2)
- GNAQ (G protein subunit alpha q)
- FOXA2 (forkhead box A2)
- PROX1 (prospero homeobox 1)
- SHH (sonic hedgehog signaling molecule)
- VEGFC (vascular endothelial growth factor C)
- EFS (embryonal Fyn-associated substrate)
